# bifurcated Rathke's pouch

Organism: Mus musculus
Source: Mouse Genome Informatics, Mammalian Phenotype annotations of single-gene genotypes

the appearance of an abnormal division in the diverticulum arsing from the embryonic buccal cavity from which the anterior lobe of the pituitary gland is developed

Genes whose perturbation gives this phenotype (4):
- Tle5 (TLE family member 5, transcriptional modulator): Tle5<tm1Grid>/Tle5<tm1Grid> PMID:12907761
- Sox3 (SRY (sex determining region Y)-box 3): Sox3<tm1Rlb>/Sox3<tm1Rlb> PMID:14981518; Sox3<tm1Rlb>/Y PMID:14981518
- Hesx1 (homeobox gene expressed in ES cells): Hesx1<tm1Icar>/Hesx1<tm1Icar> PMID:9620767
- Sox2 (SRY (sex determining region Y)-box 2): Sox2<tm1Rlb>/Sox2<+> PMID:16932809

Identifier: MP:0013342
Synonyms: bifurcated craniobuccal pouch; bifurcated craniopharyngeal pouch; bifurcated hypophyseal pouch; bifurcated Rathke's diverticulum; bifurcated Rathke's pocket
Parent terms: is a abnormal pituitary diverticulum morphology
